renin-angiotensin regulation of aldosterone production (GO:0002018)
Homo sapiens, miEAA, GO Annotations indirect mature

microRNAs (5):
hsa-miR-124-3p, hsa-miR-155-5p, hsa-miR-26b-5p, hsa-miR-34a-5p, hsa-miR-410-3p
